# FOXK1 (forkhead box K1)

Organism: Homo sapiens
Source: ChEA3 tissue library, innate immunity
Content: genes co-expressed with the factor in samples of this tissue

Co-expressed genes (300):
ATRX, LSM14A, SMARCC2, MYT1, PCDHB14, FRRS1L, ABI2, KIF3A, NAPB, ST8SIA1, TTC3, ZNF292, NR2F2, CLASP1, USP22, PRRC2B, OGA, BOD1L1, ZC3H13, SCD5, BCL11B, FZD3, ARK2C, HMGN1, NUDT3,
ARHGAP35, NSD3, SPTBN1, ZFYVE9, RCN2, RP11-382A20.3, MAP9, KAZN, ATCAY, FAM171A1, ZKSCAN1, SETD5, MBOAT2, KIAA0408, PNMA8A, TSPAN6, ARL10, PSIP1, ARFGEF3, B3GALNT1, ELAVL2, RSF1, SOX11, RFTN2, CHD7,
SLC30A9, MAGEF1, NOVA1, TCAF1, MYT1L, DRAXIN, CADPS, CDH2, MSL1, SNAP91, SEMA6A, AP3B2, PAX3, KIF21A, ST6GAL2, KIF5C, KLF7, CACNG8, FEZ1, MAPK10, IGF1R, NCKAP1, SGCB, MORN4, NMNAT2,
HTATSF1, SDK1, FGF11, DIRAS1, VANGL2, IRX2, ZIC1, FAT3, RBFOX2, GPRASP1, WNK3, KIAA1549, FNBP1L, TP53BP1, YES1, NAP1L2, NPAS3, RALGPS1, AGAP1, TRIB2, PTPRD, SORBS1, DZIP1, MYH10, CTNND2,
SLC35F1, PFN2, TRIM9, ARHGEF9, POU3F3, PPFIA2, NAP1L1, MAP2, GPM6A, PAK3, ENO2, CXADR, GPM6B, CEP97, DCLK1, SCHIP1, SCRN1, CASC3, KDM5B, RUFY3, NUDT11, NDRG4, PDZRN3, DDAH1, DBN1,
PNMA2, BEX1, RNF157, CD24, PHF21B, DYNC1LI2, SCN3B, PGAP1, ZIC2, AUTS2, TUBB2B, CTNNA2, NREP, CLSTN1, IGDCC4, DZIP3, TMEM132C, PTPN11, CNTNAP2, NTM, EPB41L4B, ELAPOR2, SYT1, NFIB, MAGI1,
MARK1, ATAD1, CASTOR3P, TMEM178B, DACH1, ZNF532, GRIA4, PEG3, WASF3, PGAP4, NEGR1, PHF14, NOS1AP, RNF182, DCLK2, PIP4K2B, KIAA1549L, MCF2L, DENND2A, NRXN1, ADGRB3, RCOR2, GOLGA2P10, ZNF711, RUNX1T1,
SOX1, NLGN4X, ADGRL3, UNC13A, NOL4, VGLL4, SMARCA1, SOBP, ZNF536, SHC3, CRMP1, LRRC7, NEO1, ADD2, CASK, CNN3, NINL, AKAP6, SOCS7, NAP1L3, RFX4, SYT11, ANK2, WNT3, CLIP3,
RP3-403A15.5, MYEF2, KLC1, MAP1B, RGMB, SOX9, KIF5A, LRRC49, UBE3A, IGSF3, MAP6, TMEM35A, IRS1, CNTNAP3B, CECR2, STOX2, DAB1, MEGF10, PCDH7, CHL1, STX1B, GNG2, ZNF606, NFIA, DLG2,
HNRNPDL, PPP1R3C, CFDP1, SOX4, SNAP25, SULT4A1, GRIA2, CNR1, MID1, XKR4, MTURN, IL17RD, GPT2, ROBO1, CPE, SLAIN1, ARHGEF25, KIF26B, RAB6B, ID4, ENAH, PCDHB2, DLG3, MTA1, CACHD1,
GRIA1, DPP10, POU4F1, SPTBN2, TSPAN5, GRIA3, CNTN1, GRIN2B, TMEFF1, MAST1, NRCAM, NCAM2, TMOD2, CACNA1C, EBF3, FAM171B, NLGN3, WNT7A, DPYSL3, NOVA2, DLG5, ENOX1, CEP250, DCX, TUB,
PLEKHG1, RBFOX1, PARD3, BEX2, POU3F2, NRG3, ZNF770, EN1, TRPC1, HLTF, TRIM2, TJP1, CASD1, CPLX2, NSG2, PROM1, FSTL5, HSDL1, ARHGAP21, MEX3A, RAB3C, TUSC3, TMTC4, BNIP3, ZEB1
